GLRX3
Homo sapiens, miEAA, miRTarBase mature

microRNAs (11):
hsa-miR-1226-3p, hsa-miR-2114-3p, hsa-miR-29a-3p, hsa-miR-29b-3p, hsa-miR-29c-3p, hsa-miR-3065-3p, hsa-miR-30a-5p, hsa-miR-4267, hsa-miR-4286, hsa-miR-6778-3p, hsa-miR-6823-3p
